Organism: Homo sapiens
Source: Rat Genome Database disease ontology annotations
Evidence codes: EXP inferred from experiment; IAGP association of genotype and phenotype; IDA direct assay; IEP expression pattern; IMP mutant phenotype; ISO sequence orthology

Genes annotated directly (51):
- HSPA1A (heat shock protein family A (Hsp70) member 1A): treatment, IMP PMID:23447019
- C3 (complement C3): ISO PMID:12121667
- RNASEH2A (ribonuclease H2 subunit A): IAGP from ClinVar PMID:17846997
- FOXD3 (forkhead box D3): susceptibility, IAGP from OMIM
- PTPN22 (protein tyrosine phosphatase non-receptor type 22): IAGP PMID:16015369; IAGP PMID:18426414
- IL17A (interleukin 17A): IEP PMID:22342018
- NFE2L2 (NFE2 like bZIP transcription factor 2): EXP from CTD PMID:28836394
- TLR4 (toll like receptor 4): susceptibility, IAGP PMID:22429552
- COMT (catechol-O-methyltransferase): IAGP PMID:19112571
- CCR6 (C-C motif chemokine receptor 6): EXP from CTD PMID:20526340
- VDR (vitamin D receptor): IAGP PMID:22738935; IAGP PMID:22762534
- SLA (Src like adaptor): EXP from CTD PMID:22561518
- TGFB1 (transforming growth factor beta 1): IEP PMID:22342018
- CD44 (CD44 molecule (IN blood group)): EXP from CTD PMID:22561518
- IL2 (interleukin 2): IEP PMID:22342018
- NLRP1 (NLR family pyrin domain containing 1): IAGP from OMIM; IAGP from ClinVar PMID:25741868
- CLU (clusterin): ISO PMID:7558712
- HGF (hepatocyte growth factor): treatment, IMP PMID:16117796
- HLA-DQA1 (major histocompatibility complex, class II, DQ alpha 1): susceptibility, IAGP PMID:16409268
- IL4 (interleukin 4): IEP PMID:22342018
- HLA-DQB1 (major histocompatibility complex, class II, DQ beta 1): IAGP PMID:16420246 | susceptibility, IAGP PMID:9653015
- C4A (complement C4A (Chido/Rodgers blood group)): IAGP PMID:21943165
- FOXP1 (forkhead box P1): EXP from CTD PMID:20526340
- TYR (tyrosinase): IDA PMID:22834951 | severity, IDA PMID:8697641
- RNU6ATAC (RNA, U6atac small nuclear): IAGP from ClinVar PMID:25741868
- TOB2 (transducer of ERBB2, 2): EXP from CTD PMID:22561518
- APOE (apolipoprotein E): IAGP from ClinVar PMID:25741868
- SOD2 (superoxide dismutase 2): disease progression, IAGP PMID:24036105
- MBL2 (mannose binding lectin 2): susceptibility, IAGP PMID:17337399
- HLA-DRB1 (major histocompatibility complex, class II, DR beta 1): IAGP PMID:16420246 | susceptibility, IAGP PMID:9653015
- CAT (catalase): IEP PMID:19439879 | susceptibility, IAGP PMID:20613769
- CTLA4 (cytotoxic T-lymphocyte associated protein 4): IAGP PMID:15649153 | susceptibility, IAGP PMID:19129082; IAGP PMID:21794098
- TLR2 (toll like receptor 2): susceptibility, IAGP PMID:22429552
- NFKB2 (nuclear factor kappa B subunit 2): IAGP from ClinVar PMID:25741868
- IL13 (interleukin 13): treatment, IEP PMID:23680073
- CASP7 (caspase 7): EXP from CTD PMID:22561518
- CLNK (cytokine dependent hematopoietic cell linker): EXP from CTD PMID:22561518
- SH2B3 (SH2B adaptor protein 3): EXP from CTD PMID:22561518
- PSMB9 (proteasome 20S subunit beta 9): IAGP PMID:14551602
- COL17A1 (collagen type XVII alpha 1 chain): IAGP from ClinVar PMID:25741868
- TNF (tumor necrosis factor): EXP from CTD PMID:28836394; IEP PMID:16911396
- MC1R (melanocortin 1 receptor): EXP from CTD PMID:22561518
- IL1A (interleukin 1 alpha): EXP from CTD PMID:28836394; IEP PMID:16911396
- CD80 (CD80 molecule): EXP from CTD PMID:22561518
- PIK3R1 (phosphoinositide-3-kinase regulatory subunit 1): EXP from CTD PMID:28836394
- IFIH1 (interferon induced with helicase C domain 1): EXP from CTD PMID:22561518
- BACH2 (BACH transcriptional regulator 2): EXP from CTD PMID:22561518
- KDM6A (lysine demethylase 6A): IAGP from ClinVar
- ESR1 (estrogen receptor 1): susceptibility, IAGP PMID:15381239
- IFNG (interferon gamma): onset, IAGP PMID:23777204 | susceptibility, IAGP PMID:23777204
- IKZF4 (IKAROS family zinc finger 4): EXP from CTD PMID:22561518

Shown not to apply (6):
- CAT : no association, IAGP PMID:23868633
- COMT : no association, IAGP PMID:24915010
- MBL2 : no association, IAGP PMID:19416237
- VDR : no association, IAGP PMID:22762534
- ESR1 : no association, IAGP PMID:15381239
- CTLA4 : no association, IAGP PMID:18200060

Further genes annotated to more specific terms (1):
- DSTYK (dual serine/threonine and tyrosine protein kinase)

Disease: vitiligo
An autoimmune disease that causes depigmentation of patches of skin resulting from loss of function or death of melanoctyes.
Identifier: DOID:12306
Synonyms: SLEV1; vitiligo-related systemic lupus erythematosus; VTLG
Parent terms: is a autoimmune disease of skin and connective tissue; is a Hypopigmentation
Child terms with annotated genes: hereditary spastic paraplegia 23 (1)
